Alpha-thalassemia-intellectual disability syndrome linked to chromosome 16
Homo sapiens, Orphanet rare diseases and associated genes

A rare developmental defect during embryogenesis, a contiguous gene deletion syndrome, is a form of alpha-thalassemia characterized by microcytosis, hypochromia, normal hemoglobin (Hb) level or mild anemia, associated with developmental abnormalities.

Identifier: ORPHA:98791
Parent terms: is a Partial deletion of the short arm of chromosome 16 syndrome; is a Rare syndromic intellectual disability without multiple congenital anomalies/dysmorphic syndrome; is a Syndrome with alpha-thalassemia as a major feature

Associated genes (2):
- HBA1 (hemoglobin subunit alpha 1): role in the phenotype
- HBA2 (hemoglobin subunit alpha 2): role in the phenotype
